# IKZF4 (IKAROS family zinc finger 4)

Organism: Homo sapiens
Source: ChEA3 tissue library, all tissues
Content: genes co-expressed with the factor in samples of this tissue

Co-expressed genes (300):
USP8P1, MICD, HSBP1L1, RP1-34B20.4, RP11-482L11.1, HNRNPA1P72, H4C8, RP11-434I12.5, RP13-93L13.1, PCBP2P1, H4C10P, RP11-681L4.2, DYNLT2, KRT18P57, CTD-2666L21.1, HLA-W, KCNK4, U91328.2, RPL22P19, POLR1HASP, SMARCE1P3, H2BC8, PABPC1P7, AC008264.4, TRIM31,
H2BC16P, H2BC21, KRT8P11, RP11-361M10.3, CCNG2, COL24A1, ETF1P1, ELOVL3, RPL5P16, RP11-690D19.1, ARRDC4, USP6, PKD1L3, KLF10, FNDC7, RP13-638C3.6, RRM2P3, C19orf67, ZNF597, PSMB8, CREBRF, RPL3P2, GTF3C4, AVIL, PPP1R2P1,
NONOP2, RP11-102M11.1, OR10AE1P, RBBP6, EPC1, ZDHHC20P1, ARRDC3, RP11-344P13.3, FMR1NB, ZNF577, EEF1GP3, AC087350.1, FCGR1BP, CTC-359D24.3, ZNF419, RPL13P, AC090286.2, RP11-795F19.5, AC108039.3, ZNF235, PKMP1, STK24P1, PGAM1P6, AC002310.10, DPYSL2,
CTC-278L1.1, RPL29P28, AC002056.3, CTD-2060C23.1, KRABD2, PCF11, TFAP2E, CTD-2552B11.3, SLFN14, SOCS2, RP3-354N19.3, HIGD2B, RSRC2, KCNG2, ZNF429, RP11-419L20.2, BCL6, ARL15, LMLN, RPS3P2, PABPC1P8, CTD-2666L21.3, ARX, L3MBTL1, RPLP2P1,
RUFY2, ZNF677, RPL5P4, RPRML, KCNJ6, C1orf52, TAF7, RP11-1099M24.8, MCMDC2, CFAP92, ODC1, FREM3, IDI2, H3-3A, FCGR1A, RP11-397G17.1, RP3-472M2.2, DRAXIN, NTRK3, PRDM13, RP11-435F17.3, TAF5, SOX11, SRGAP3, STMN2,
ANO7L1, MAPK10, NKAIN1, NREP, OR2B6, MPIG6B, DOCK3, KIFAP3, RP11-295H24.3, NBEA, HLA-DRB7, ZNF256, RPL9P18, GPR137C, ARL10, TRAV1-2, JAKMIP2, TRIM46, TCHH, STYX, LARP1P1, CLCN2, TMEM182, OGA, GAP43,
CHRNA10, ZNF382, AKAP5, KIAA1755, KRABD5, MAP1B, CELF4, TUBA1A, XKR4, VAMP2, SRRM4, DCX, DNAJC18, CRY1, SPDYA, DGUOK, FAM161A, ZBTB25, NUP210L, EPB41L4A, RP11-345P4.6, CFAP97D1, CRMP1, MTF1, ATAT1,
CSRNP3, NANOGNBP3, ZNF527, KCTD19, RUFY3, ZC2HC1A, H2BC9, MICB, H2BC15, PURA, ZNF137P, PGM2L1, ZNF829, H3-3B, ZNF793, MEIOC, XXBAC-B562F10.11, ELAVL4, DPYSL5, ABCA11P, AL137860.1, SPINK9, AL365202.1, TSSC2, MSANTD3-TMEFF1,
FAM90A1, NOVA1, BLACE, PLEKHA8P1, KMT2E, CTC-209L16.1, TENM4, RP11-10L12.2, TBCK, SPTY2D1, MED15P9, ZNF157, AC110299.5, ZNF462, ZNF44, ABI2, LRRC27, RP11-15G8.1, ZNF849P, HMGN1P24, ZNF441, PGM5P2, ZNF624, OR7E117P, RP11-318A15.7,
CLK4, ZNF605, SLC26A8, AP000349.1, AP000349.2, GRIA1, RP1-144F13.4, CCDC122, ANKRD16, UPB1, USP46, MAP2, TTC3, FAM229B, HMGB3P7, PAK5, RBM4B, OR7E125P, KIAA1143, RP11-488L18.3, SNIP1, ZNF195, RP11-159D12.5, RPL35AP23, AKR1D1,
CSRP2, THAP2, WAC, ST8SIA2, MAP6, CCDC30, RP11-147I3.1, AC016712.1, CPEB4, PCDHB13, WDR53, RP11-597G23.1, CTD-2555K7.1, RSF1, CATSPERB, CCNI, MEMO1P1, WSB1, SMIM18, SDHAF4, LINC02210, GNAL, IGDCC3, UBA52P8, VANGL2,
SLC4A8, INA, CDCA4P4, VWA7, SPRED3, SCN3B, PTBP2, LSAMP, ZNF77, SRMS, ADAMTSL3, MLLT11, TCAF2, PCYT1B, POLR1C, ADGRD2, RP5-1000K24.2, RP11-209M4.1, CAMTA1, PHF21B, XXBAC-B562F10.12, SBK1, FAM227B, RPAIN, TRIM24
